# C1orf131

Organism: Homo sapiens
Source: miEAA, NPInter mature

microRNAs (29):
hsa-miR-2861, hsa-miR-30d-3p, hsa-miR-29b-2-5p, hsa-miR-576-3p, hsa-miR-30a-3p, hsa-miR-1287-5p, hsa-miR-30e-3p, hsa-miR-29a-3p, hsa-miR-34b-3p, hsa-miR-875-3p, hsa-miR-708-3p, hsa-miR-29c-3p, hsa-miR-4254, hsa-miR-181a-3p, hsa-miR-548c-3p, hsa-miR-501-3p, hsa-miR-516b-3p, hsa-miR-194-3p, hsa-miR-3182, hsa-miR-4262, hsa-miR-4263, hsa-miR-3166, hsa-miR-130a-3p, hsa-miR-23a-3p, hsa-miR-181b-5p,
hsa-miR-23b-3p, hsa-miR-181d-5p, hsa-miR-181c-3p, hsa-miR-3065-3p
